phagosome maturation
Xenopus laevis, Gene Ontology annotations

A process that is carried out at the cellular level which results in the arrangement of constituent parts of a phagosome within a cell. Phagosome maturation begins with endocytosis and formation of the early phagosome and ends with the formation of the hybrid organelle, the phagolysosome.

Identifier: GO:0090382
Parent terms: is a organelle organization
Child terms with annotated genes: phagolysosome assembly (1)
Aspect: biological process
Evidence codes: IEA electronic annotation; ISS sequence or structural similarity

Genes annotated directly (2):
- rab14.S (RAB14, member RAS oncogene family S homeolog): acts upstream of or within, IEA
- mtmr4.L (myotubularin related protein 4 L homeolog): acts upstream of or within, ISS

Further genes annotated to more specific terms (1):
- pikfyve.L (phosphoinositide kinase, FYVE finger containing L homeolog)
